# hsa04210 Apoptosis

Organism: Homo sapiens
Source: miEAA, miRWalk Pathways mature

microRNAs (156):
hsa-let-7a-5p hsa-let-7b-5p hsa-let-7c-5p hsa-let-7e-5p hsa-let-7g-5p hsa-miR-1-3p hsa-miR-100-5p hsa-miR-101-3p hsa-miR-101-5p hsa-miR-103a-3p hsa-miR-106a-5p hsa-miR-106b-5p hsa-miR-10b-5p hsa-miR-122-5p hsa-miR-1226-3p hsa-miR-1228-3p hsa-miR-124-3p hsa-miR-125a-5p hsa-miR-125b-5p hsa-miR-126-3p hsa-miR-1260b hsa-miR-128-3p hsa-miR-1285-3p hsa-miR-1296-5p hsa-miR-132-3p
hsa-miR-133a-3p hsa-miR-136-5p hsa-miR-138-5p hsa-miR-143-3p hsa-miR-145-5p hsa-miR-146a-5p hsa-miR-146b-5p hsa-miR-148a-3p hsa-miR-148b-3p hsa-miR-149-3p hsa-miR-149-5p hsa-miR-150-5p hsa-miR-151a-3p hsa-miR-153-3p hsa-miR-155-3p hsa-miR-155-5p hsa-miR-15a-5p hsa-miR-15b-5p hsa-miR-16-5p hsa-miR-17-5p hsa-miR-181a-5p hsa-miR-181b-5p hsa-miR-181c-5p hsa-miR-181d-5p hsa-miR-182-5p
hsa-miR-183-5p hsa-miR-184 hsa-miR-185-5p hsa-miR-18a-3p hsa-miR-18a-5p hsa-miR-191-5p hsa-miR-192-5p hsa-miR-193b-3p hsa-miR-195-5p hsa-miR-196a-5p hsa-miR-196b-5p hsa-miR-197-3p hsa-miR-199a-5p hsa-miR-19a-3p hsa-miR-19b-1-5p hsa-miR-19b-3p hsa-miR-200b-3p hsa-miR-200c-3p hsa-miR-203a-3p hsa-miR-204-5p hsa-miR-20a-5p hsa-miR-21-5p hsa-miR-210-3p hsa-miR-214-3p hsa-miR-215-5p
hsa-miR-218-5p hsa-miR-22-3p hsa-miR-221-3p hsa-miR-222-3p hsa-miR-223-3p hsa-miR-23b-3p hsa-miR-24-2-5p hsa-miR-24-3p hsa-miR-25-3p hsa-miR-26a-5p hsa-miR-26b-5p hsa-miR-27a-3p hsa-miR-296-3p hsa-miR-296-5p hsa-miR-29a-3p hsa-miR-29b-3p hsa-miR-29c-3p hsa-miR-302a-3p hsa-miR-302b-3p hsa-miR-302c-3p hsa-miR-302d-3p hsa-miR-30a-3p hsa-miR-30a-5p hsa-miR-30c-5p hsa-miR-30d-5p
hsa-miR-30e-3p hsa-miR-30e-5p hsa-miR-3144-3p hsa-miR-320a-3p hsa-miR-320c hsa-miR-324-3p hsa-miR-324-5p hsa-miR-328-3p hsa-miR-330-5p hsa-miR-331-3p hsa-miR-335-5p hsa-miR-340-5p hsa-miR-346 hsa-miR-34a-3p hsa-miR-34a-5p hsa-miR-34b-3p hsa-miR-34b-5p hsa-miR-34c-5p hsa-miR-361-5p hsa-miR-365a-3p hsa-miR-373-3p hsa-miR-374a-5p hsa-miR-375-3p hsa-miR-376a-3p hsa-miR-380-5p
hsa-miR-421 hsa-miR-423-3p hsa-miR-429 hsa-miR-449a hsa-miR-451a hsa-miR-454-3p hsa-miR-484 hsa-miR-485-5p hsa-mir-491 hsa-miR-491-5p hsa-miR-504-5p hsa-miR-512-3p hsa-miR-519d-3p hsa-miR-532-3p hsa-miR-590-3p hsa-miR-605-5p hsa-miR-608 hsa-miR-612 hsa-miR-630 hsa-miR-7-5p hsa-miR-708-5p hsa-miR-744-5p hsa-miR-769-3p hsa-miR-877-3p hsa-miR-9-5p
hsa-miR-92a-3p hsa-miR-93-3p hsa-miR-93-5p hsa-miR-940 hsa-miR-96-5p hsa-miR-98-5p
